Organism: Rattus norvegicus
Source: Rat Genome Database disease ontology annotations
Evidence codes: ISO sequence orthology

Genes annotated directly (3):
- Dst (dystonin): ISO from CTD
- Krt5 (keratin 5): ISO from ClinVar PMID:25741868
- Krt14 (keratin 14): ISO from CTD; ISO from OMIM; ISO from ClinVar PMID:20301543

Disease: Generalized Epidermolysis Bullosa Simplex 1D
Identifier: DOID:9006519
Synonyms: autosomal recessive generalized intermediate or severe epidermolysis bullosa simplex 1D; EBS1D
Parent terms: is a epidermolysis bullosa simplex
